Relations of Homo sapiens PPIF in curated interaction databases, through Pathway Commons

PPIF interacts with AARS2 (BioGRID) [PMID 34079125]; ABI2 (IntAct/BioGRID) [PMID 25416956, 29892012, 32296183]; ACAD9 (BioGRID) [PMID 32877691]; ACOT7 (BioGRID) [PMID 35008187]; AGTRAP (IntAct/BioGRID) [PMID 32296183]; AIFM1 (IntAct/BioGRID) [PMID 29568061, 34079125]; AIFM3 (BioGRID) [PMID 26344197]; ALDOA (BioGRID) [PMID 31536960]; ANLN (BioGRID) [PMID 35271311]; ARFIP2 (IntAct/BioGRID) [PMID 32296183]; ARHGAP31 (IntAct/BioGRID) [PMID 32203420]; ATF2 (IntAct/BioGRID) [PMID 22304920]; ATP6V1E1 (BioGRID) [PMID 22939629]; AUH (BioGRID) [PMID 32877691]; BANP (IntAct/BioGRID) [PMID 21516116, 25416956]; BCAR1 (BioGRID) [PMID 33001583]; BCL2 (IntAct) [PMID 19228691]; BCL6 (BioGRID) [PMID 35008187]; C1QBP (IntAct/BioGRID) [PMID 20950273, 32877691]; CCDC90B (BioGRID) [PMID 32877691]; CDC34 (BioGRID) [PMID 29564676]; CHCHD1 (BioGRID) [PMID 32877691]; CIDEB (IntAct/BioGRID) [PMID 32296183]; CLIP1 (BioGRID) [PMID 35271311]; CLPP (BioGRID) [PMID 31056398, 32628020].
PPIF interacts with CMTM5 (IntAct/BioGRID) [PMID 25416956]; COX4I1 (BioGRID) [PMID 34079125]; COX8A (BioGRID) [PMID 34079125]; CRYZ (BioGRID) [PMID 32877691]; CS (BioGRID) [PMID 32877691, 34079125]; CST1 (BioGRID) [PMID 36369321]; E2F4 (BioGRID) [PMID 35253629]; ESR2 (BioGRID) [PMID 29509190]; ETFA (BioGRID) [PMID 31536960]; EXD2 (BioGRID) [PMID 32877691]; FAM25A (BioGRID) [PMID 32296183]; FAM25C (IntAct/BioGRID) [PMID 32296183]; FAM25G (BioGRID) [PMID 32296183]; FASTKD2 (BioGRID) [PMID 32877691]; FASTKD3 (BioGRID) [PMID 32877691]; FASTKD5 (BioGRID) [PMID 32877691]; FKBP1A (BioGRID) [PMID 26344197]; FKBP7 (IntAct/BioGRID) [PMID 32296183]; FNTA (IntAct/BioGRID) [PMID 24981860]; GFM1 (BioGRID) [PMID 32877691]; GFM2 (BioGRID) [PMID 32877691]; GPX4 (BioGRID) [PMID 26344197]; GRSF1 (BioGRID) [PMID 29395067]; GSTK1 (BioGRID) [PMID 26344197]; HINT2 (BioGRID) [PMID 31536960, 32877691].
PPIF interacts with HRAS (IntAct/BioGRID) [PMID 30194290]; HSPA8 (BioGRID) [PMID 32687490]; HSPD1 (IntAct/BioGRID) [PMID 29568061]; HSPE1 (BioGRID) [PMID 26344197]; IMMP2L (IntAct/BioGRID) [PMID 31617661]; ITPR1 (IntAct) [PMID 24947355]; KRAS (IntAct/BioGRID) [PMID 30194290]; LGALS1 (BioGRID) [PMID 35271311]; LRPPRC (BioGRID) [PMID 32877691]; LRRK2 (IntAct/BioGRID) [PMID 31046837]; MAGEA11 (IntAct/BioGRID) [PMID 32296183]; MCUB (BioGRID) [PMID 32877691]; MCUR1 (BioGRID) [PMID 32877691]; MDH2 (BioGRID) [PMID 32877691]; MEPCE (BioGRID) [PMID 29845934]; METTL15 (BioGRID) [PMID 32877691]; METTL17 (BioGRID) [PMID 32877691]; MGST3 (IntAct) [PMID 29568061]; MOB1B (BioGRID) [PMID 35831314]; MPLKIP (BioGRID) [PMID 22939629]; MRM1 (BioGRID) [PMID 29568061]; MRPL11 (BioGRID) [PMID 32877691]; MRPL14 (BioGRID) [PMID 22939629]; MRPL53 (BioGRID) [PMID 22939629]; MRPL58 (BioGRID) [PMID 32877691].
PPIF interacts with MRPS12 (BioGRID) [PMID 32877691]; MRPS26 (BioGRID) [PMID 32877691]; MRRF (BioGRID) [PMID 22939629, 32877691]; MTERF3 (BioGRID) [PMID 32877691]; MTG2 (BioGRID) [PMID 32877691]; MTIF2 (BioGRID) [PMID 32877691]; MTIF3 (BioGRID) [PMID 32877691]; MTRES1 (BioGRID) [PMID 32877691]; MTRF1 (BioGRID) [PMID 32877691]; MTRF1L (BioGRID) [PMID 32877691]; MTRFR (BioGRID) [PMID 32877691]; MUC1 (IntAct/BioGRID) [PMID 32296183]; MYH9 (BioGRID) [PMID 35271311]; NABP2 (BioGRID) [PMID 22939629]; NDUFAF2 (BioGRID) [PMID 22939629]; NME2 (BioGRID) [PMID 26344197]; NRAS (IntAct/BioGRID) [PMID 30194290]; OTC (BioGRID) [PMID 32877691]; PARL (IntAct/BioGRID) [PMID 31617661]; PDHA1 (BioGRID) [PMID 34079125]; PDK1 (IntAct/BioGRID) [PMID 29568061]; PLEKHA4 (BioGRID) [PMID 31091453]; PMPCA (BioGRID) [PMID 32877691]; PMPCB (BioGRID) [PMID 32877691]; PPIA (IntAct/BioGRID) [PMID 30021884].
PPIF interacts with PRB3 (IntAct/BioGRID) [PMID 32296183]; PRKCZ (IntAct/BioGRID) [PMID 32707033]; PTPN11 (BioGRID) [PMID 22939629]; RANGAP1 (BioGRID) [PMID 22939629]; RBMS1 (BioGRID) [PMID 22939629]; RER1 (BioGRID) [PMID 35271311]; RHOG (BioGRID) [PMID 31871319]; RMND1 (BioGRID) [PMID 32877691]; RPUSD3 (BioGRID) [PMID 32877691]; RPUSD4 (BioGRID) [PMID 32877691]; RRBP1 (BioGRID) [PMID 22939629]; S100A10 (BioGRID) [PMID 26344197]; SERPINB5 (BioGRID) [PMID 16049007]; SIRT7 (BioGRID) [PMID 26867678]; SLC25A4 (BioGRID/HPRD) [PMID 9874241, 12149099]; SLIRP (BioGRID) [PMID 22939629, 32877691]; SOD1 (BioGRID) [PMID 26344197]; SRPRB (BioGRID) [PMID 22939629]; SSBP1 (BioGRID) [PMID 32877691]; STX7 (BioGRID) [PMID 22939629]; SUGP1 (BioGRID) [PMID 22939629]; SURF1 (BioGRID) [PMID 32877691]; SYP (IntAct/BioGRID) [PMID 32296183]; SYPL1 (IntAct/BioGRID) [PMID 32296183]; TACO1 (BioGRID) [PMID 32877691].
PPIF interacts with TANGO2 (BioGRID) [PMID 26344197]; TBL1XR1 (BioGRID) [PMID 26344197]; TBRG4 (BioGRID) [PMID 32877691]; TEFM (BioGRID) [PMID 32877691]; TFAM (BioGRID) [PMID 32877691]; TIMM44 (BioGRID) [PMID 22939629]; TMEM70 (BioGRID) [PMID 32877691]; TP53 (IntAct) [PMID 22726440]; TPX2 (BioGRID) [PMID 22939629]; TRAP1 (BioGRID) [PMID 34079125]; TRIM13 (BioGRID) [PMID 32614325]; TRIM67 (BioGRID) [PMID 36215168]; TRMT61B (IntAct/BioGRID) [PMID 29568061]; TRUB2 (BioGRID) [PMID 32877691]; TSFM (BioGRID) [PMID 32877691]; TUFM (BioGRID) [PMID 32877691]; UBE4B (BioGRID) [PMID 22939629]; VDAC1 (HPRD) [PMID 9874241]; VDAC3 (BioGRID) [PMID 22939629]; VWA8 (BioGRID) [PMID 32877691]; YIF1A (IntAct/BioGRID) [PMID 32296183]; ZC3H11A (BioGRID) [PMID 22939629]; ZRANB1 (BioGRID) [PMID 35944360].
PPIF is in a complex with SPG7 (CORUM) [PMID 26387735]; VDAC1 (CORUM) [PMID 26387735].